Dasycercus cristicauda: curated Gene Ontology annotations
Source: UniProt-GOA
Evidence codes: ISS sequence or structural similarity

mitochondrial inner membrane (cellular component, GO:0005743)
- MT-CYB (Cytochrome b): located in, ISS
